# familial adult myoclonic epilepsy 2

Organism: Xenopus tropicalis
Source: Alliance of Genome Resources disease annotations
Evidence codes: IEA electronic annotation

A familial adult myoclonic epilepsy characterized by onset of tremor affecting the fingers, hand, and voice in adolescence or young adulthood with somewhat later onset of rhythmic myoclonic jerks and generalized tonic-clonic seizures that has material basis in a heterozygous 5-bp repeat expansion in STARD7 on chromosome 2q11.2.

Associated genes (1):
- stard7 (StAR related lipid transfer domain containing 7): implicated via orthology, IEA based on STARD7 (Hsa)

Identifier: DOID:0111692
Synonyms: ADCME; BAFME2; benign adult familial myoclonic epilepsy 2; benign adult familial myoclonic epilepsy type 2; cortical myoclonus and epilepsy, autosomal dominant; FAME2
Parent terms: is a autosomal dominant disease; is a familial adult myoclonic epilepsy
